Organism: Homo sapiens
Source: Gene Ontology annotations
Aspect: molecular function
Evidence codes: IDA direct assay; IPI physical interaction

Genes annotated directly (2):
- RAMP2 (receptor activity modifying protein 2): enables, IPI with CALCRL PMID:22102369
- CALCRL (calcitonin receptor like receptor): enables, IPI with RAMP2 (has input ADM) PMID:20074556; IPI with RAMP2 PMID:22102369

Complexes and other annotated entities (1):
- Adrenomedullin receptor AM1 complex: enables, IDA PMID:22102369

GO term: adrenomedullin binding
Binding to adrenomedullin (AM).
Identifier: GO:1990409
Synonyms: AM binding
Parent terms: is a calcitonin family binding
